Organism: Caenorhabditis elegans
Source: Alliance of Genome Resources disease annotations
Evidence codes: IEA electronic annotation; IMP mutant phenotype

Associated genes (91):
- adr-2 (Double-stranded RNA-specific adenosine deaminase adr-2): marker via orthology, IEA based on ADARB1 (Hsa) | implicated via orthology, IEA based on Adarb1 (Mmu)
- alfa-1 (ALS/FTD Associated gene homolog): implicated, IMP PMID:25254150; IMP (ok3062) PMID:38188422 | implicated via orthology, IEA based on zgc:100846 (Dre)
- apx-1 (Anterior pharynx in excess protein 1;Delta-like protein;EGF-like domain-containing protein): implicated via orthology, IEA based on Delta (Dme)
- atx-2 (Ataxin-2 homolog;Sm domain-containing protein): implicated via orthology, IEA based on ATXN2 (Hsa)
- C01A2.4 (Charged multivesicular body protein 2b): implicated via orthology, IEA based on CHMP2B (Hsa)
- C50F2.5 (Tyrosine-protein phosphatase domain-containing protein): marker via orthology, IEA based on Ptprz1 (Rno)
- catp-5 (Cation-transporting ATPase;Cation-transporting ATPase catp-5): implicated via orthology, IEA based on YPK9 (Sce)
- catp-6 (Cation-transporting ATPase 13A3;Cation-transporting P-type ATPase N-terminal domain-containing protein;putative cation-transporting ATPase catp-6): implicated via orthology, IEA based on YPK9 (Sce)
- catp-7 (Cation-transporting ATPase): implicated via orthology, IEA based on YPK9 (Sce)
- cdc-48.1 (Transitional endoplasmic reticulum ATPase homolog 1): implicated via orthology, IEA based on TER94 (Dme) | implicated, IMP (tm544) PMID:38188422
- cdc-48.2 (Transitional endoplasmic reticulum ATPase homolog 2): implicated via orthology, IEA based on TER94 (Dme)
- ced-9 (Apoptosis regulator ced-9): implicated via orthology, IEA based on Bcl2l1 (Rno)
- daf-12 (Nuclear hormone receptor HR3;Nuclear hormone receptor family member daf-12): implicated via orthology, IEA based on VDR (Hsa)
- daf-2 (Insulin-like receptor subunit beta;Protein kinase domain-containing protein;receptor protein-tyrosine kinase): marker via orthology, IEA based on Igf1r (Rno)
- daf-7 (Dauer larva development regulatory growth factor daf-7): implicated via orthology, IEA based on Mstn (Rno)
- dnc-1 (Dynactin subunit 1;Dynein associated protein domain-containing protein): implicated via orthology, IEA based on DCTN1-p150 (Dme), Dred (Dme)
- dpf-1 (Dipeptidyl peptidase family member 1): implicated via orthology, IEA based on DPP6 (Hsa)
- eas-1 (putative Golgi transport protein 1): implicated via orthology, IEA based on CG32576 (Dme)
- epg-5 (Ectopic P granules protein 5): implicated via orthology, IEA based on Epg5 (Mmu)
- F15E6.6 (Xanthine dehydrogenase): implicated via orthology, IEA based on AOX1 (Hsa)
- F35A5.1 (Titin-like): implicated via orthology, IEA based on NEFH (Hsa)
- F42G2.5 (Major sperm protein): implicated via orthology, IEA based on VAPB (Hsa), Vap33 (Dme)
- F56F11.4 (AAA+ ATPase domain-containing protein): implicated via orthology, IEA based on RPT6 (Sce)
- fust-1 (RNA-binding protein FUS): implicated via orthology, IEA based on FUS (Hsa), TAF15 (Hsa), caz (Dme)
- gad-3 (putative aldehyde oxidase gad-3): implicated via orthology, IEA based on AOX1 (Hsa)
- gldi-4 (ZZ-type domain-containing protein): implicated via orthology, IEA based on sqstm1 (Dre)
- glt-1 (Excitatory amino acid transporter): marker via orthology, IEA based on SLC1A2 (Hsa)
- glt-3 (Putative sodium-dependent excitatory amino acid transporter glt-3): marker via orthology, IEA based on SLC1A2 (Hsa)
- glt-5 (Amino acid transporter): marker via orthology, IEA based on SLC1A2 (Hsa)
- glt-6 (Putative sodium-dependent excitatory amino acid transporter glt-6): marker via orthology, IEA based on SLC1A2 (Hsa)
- glt-7 (Amino acid transporter): marker via orthology, IEA based on SLC1A2 (Hsa)
- got-1.2 (Aspartate aminotransferase, cytoplasmic): implicated via orthology, IEA based on GOT1 (Hsa)
- gsk-3 (Glycogen synthase kinase-3): implicated via orthology, IEA based on GSK3A (Hsa), GSK3B (Hsa)
- har-1 (Hemiasterlin resistant protein 1): implicated via orthology, IEA based on chchd10 (Dre)
- hda-4 (Histone deacetylase 4): marker via orthology, IEA based on HDAC4 (Hsa)
- hmg-1.2 (High mobility group protein 1.2): implicated via orthology, IEA based on HMGB1 (Hsa)
- hmg-5 (HMG box-containing protein 5): implicated via orthology, IEA based on TFAM (Hsa)
- hrpa-1 (Heterogeneous nuclear ribonucleoprotein A1): implicated via orthology, IEA based on HNRNPA1 (Hsa), HNRNPA2B1 (Hsa)
- irk-3 (IRK_C domain-containing protein;Inward rectifier potassium channel C-terminal domain-containing protein): marker via orthology, IEA based on Kcnj10 (Rno)
- itr-1 (Inositol 1,4,5-trisphosphate receptor itr-1): implicated via orthology, IEA based on ITPR2 (Hsa)
- K03B8.6 (uncharacterized protein): marker via orthology, IEA based on MMP9 (Hsa)
- mec-6 (Mechanosensory abnormality protein 6): implicated via orthology, IEA based on PON2 (Hsa), PON3 (Hsa)
- mthf-1 (putative methylenetetrahydrofolate reductase (NADPH)): implicated via orthology, IEA based on MTHFR (Hsa)
- mtr-4 (mRNA transport homolog 4): marker via orthology, IEA based on MTREX (Hsa)
- nhr-48 (Nuclear hormone receptor family member nhr-48;Nuclear receptor domain-containing protein): implicated via orthology, IEA based on VDR (Hsa)
- nhr-85 (Nuclear hormone receptor family member nhr-85): implicated via orthology, IEA based on Eip75B (Dme)
- nurf-1 (Bromo domain-containing protein;Bromodomain-containing protein;DDT domain-containing protein;Nucleosome-remodeling factor subunit NURF301;Nucleosome-remodeling factor subunit NURF301-like): marker via orthology, IEA based on BPTF (Hsa)
- pfn-1 (Profilin-1): implicated via orthology, IEA based on PFY1 (Sce), chic (Dme)
- pfn-2 (Profilin-2): implicated via orthology, IEA based on chic (Dme)
- pfn-3 (Profilin-3): implicated via orthology, IEA based on PFY1 (Sce), chic (Dme)
- pgrn-1 (Granulins domain-containing protein): marker via orthology, IEA based on GRN (Hsa) | implicated via orthology, IEA based on GRN (Hsa)
- poml-1 (PON (paraoxonase) and MEC-6 Like): implicated via orthology, IEA based on PON2 (Hsa), PON3 (Hsa)
- poml-2 (Arylesterase): implicated via orthology, IEA based on PON2 (Hsa), PON3 (Hsa)
- poml-3 (SMP-30/Gluconolactonase/LRE-like region domain-containing protein): implicated via orthology, IEA based on PON2 (Hsa), PON3 (Hsa)
- poml-4 (Arylesterase): implicated via orthology, IEA based on PON2 (Hsa), PON3 (Hsa)
- ptl-1 (Microtubule-associated protein): implicated, IMP (ok621) PMID:38188422
- pxf-1 (Rap guanine nucleotide exchange factor;Rap guanine nucleotide exchange factor 2): implicated via orthology, IEA based on RAPGEF2 (Hsa)
- rnp-9 (RRM domain-containing protein): implicated via orthology, IEA based on PUB1 (Sce)
- rpt-3 (putative 26S proteasome regulatory subunit 6B): implicated via orthology, IEA based on Psmc4 (Mmu)
- rpt-6 (26S proteasome regulatory subunit 8): implicated via orthology, IEA based on RPT6 (Sce)
- sex-1 (Steroid hormone receptor family member cnr14): marker via orthology, IEA based on Rara (Rno) | implicated via orthology, IEA based on Eip78C (Dme)
- skn-1 (BZIP domain-containing protein;Protein skinhead-1): marker via orthology, IEA based on NFE2L2 (Hsa)
- sknr-1 (BZIP domain-containing protein): marker via orthology, IEA based on NFE2L2 (Hsa)
- smf-1 (NRAMP-like transporter smf-1): implicated via orthology, IEA based on SLC11A2 (Hsa)
- smf-2 (NRAMP-like transporter smf-2): implicated via orthology, IEA based on SLC11A2 (Hsa)
- smf-3 (NRAMP-like transporter smf-3): implicated via orthology, IEA based on SLC11A2 (Hsa)
- sod-1 (Superoxide dismutase): implicated, IMP (tm776) PMID:35252815; IMP PMID:35252815; IMP PMID:23503474 | marker via orthology, IEA based on SOD1 (Hsa) | implicated via orthology, IEA based on SOD1 (Hsa), SOD1 (Sce), Sod1 (Dme), sod1 (Dre)
- sod-5 (Superoxide dismutase): implicated via orthology, IEA based on SOD1 (Hsa), SOD1 (Sce), Sod1 (Dme), sod1 (Dre) | marker via orthology, IEA based on SOD1 (Hsa)
- sptl-1 (Serine palmitoyltransferase 1): implicated via orthology, IEA based on LCB1 (Sce)
- sqst-1 (ZZ-type domain-containing protein): implicated via orthology, IEA based on sqstm1 (Dre) | implicated, IMP (ok2892) PMID:38188422
- sqst-2 (ZZ-type domain-containing protein): implicated via orthology, IEA based on sqstm1 (Dre)
- sqst-3 (ZZ-type domain-containing protein): implicated via orthology, IEA based on sqstm1 (Dre)
- sqst-4 (ZZ-type domain-containing protein): implicated via orthology, IEA based on sqstm1 (Dre)
- tdp-1 (Tar DNA-binding protein homolog 1): implicated via orthology, IEA based on TARDBP (Hsa), TBPH (Dme), tardbpb (Dre) | marker via orthology, IEA based on TARDBP (Hsa) | implicated, IMP PMID:20530643
- tiar-1 (Cytotoxic granule-associated RNA binding protein tiar-1;RRM domain-containing protein): implicated via orthology, IEA based on PUB1 (Sce)
- tiar-2 (RRM domain-containing protein): implicated via orthology, IEA based on PUB1 (Sce)
- tir-1 (ADP-ribosyl cyclase/cyclic ADP-ribose hydrolase;NAD(+) hydrolase tir-1;Sterile alpha and TIR motif-containing protein 1): implicated, IMP PMID:26059317
- trxr-1 (Thioredoxin reductase 1;thioredoxin-disulfide reductase): implicated via orthology, IEA based on TXNRD1 (Hsa)
- ubql-1 (Ubiquilin): implicated, IMP (ok997) PMID:38188422 | implicated via orthology, IEA based on UBQLN2 (Hsa), Ubqn (Dme)
- unc-104 (Kinesin-like protein unc-104): marker via orthology, IEA based on Kif1b (Rno)
- unc-116 (Kinesin heavy chain): implicated via orthology, IEA based on KIF5A (Hsa)
- unc-13 (Phorbol ester/diacylglycerol-binding protein unc-13;Protein kinase C): implicated via orthology, IEA based on UNC13A (Hsa)
- ver-1 (Protein ver-1): marker via orthology, IEA based on KDR (Hsa)
- ver-3 (Tyrosine-protein kinase receptor ver-3): marker via orthology, IEA based on KDR (Hsa)
- ver-4 (Tyrosine-protein kinase receptor ver-4): marker via orthology, IEA based on KDR (Hsa)
- vpr-1 (Major sperm protein): implicated, IMP (tm1411) PMID:18555774 | implicated via orthology, IEA based on VAPB (Hsa), Vap33 (Dme)
- xdh-1 (xanthine dehydrogenase): implicated via orthology, IEA based on AOX1 (Hsa)
- Y38E10A.8 (Protein kinase domain-containing protein): marker via orthology, IEA based on EIF2AK2 (Hsa)
- ZC196.2 (Major sperm protein): implicated via orthology, IEA based on VAPB (Hsa)
- ZK973.9 (SS18 N-terminal domain-containing protein): implicated via orthology, IEA based on SS18L1 (Hsa)
- zmp-5 (Peptidase metallopeptidase domain-containing protein): marker via orthology, IEA based on MMP2 (Hsa); IEA based on MMP1 (Hsa)

Further genes annotated to more specific terms (27):
sod-3 mec-12 gst-44 tba-8 W08F4.3 sod-2 tba-9 vps-2 msi-1 gon-2 gsto-1 gtl-1 vps-54 nekl-1 tba-2 let-23 F54H5.3 gtl-2 nex-2 tba-6 tba-1 tba-4 figo-1 C02D5.4 tba-7
tba-5 gsto-2

Disease: amyotrophic lateral sclerosis
A motor neuron disease that is characterized by muscle spasticity, rapidly progressive weakness due to muscle atrophy, difficulty in speaking, swallowing, and breathing.
Identifier: DOID:332
Synonyms: ALS; AMYOTROPHIC LATERAL SCLEROSIS, TYPICAL; bulbar motor neuron disease; Charcot disease; Gehrig's disease; Gehrig disease
Parent terms: is a spinal cord disease; is a MOTOR NEURON ATROPHY; is a TDP-43 Proteinopathies
Child terms with annotated genes: amyotrophic lateral sclerosis type 8 (4); amyotrophic lateral sclerosis type 1 (7); amyotrophic lateral sclerosis type 6 (5); amyotrophic lateral sclerosis type 9 (1); amyotrophic lateral sclerosis type 10 (4); amyotrophic lateral sclerosis type 11 (1); amyotrophic lateral sclerosis type 13 (1); amyotrophic lateral sclerosis type 15 (1); amyotrophic lateral sclerosis type 16 (1); amyotrophic lateral sclerosis type 18 (2); amyotrophic lateral sclerosis type 19 (1); amyotrophic lateral sclerosis type 20 (2); amyotrophic lateral sclerosis type 22 (9); amyotrophic lateral sclerosis type 23 (1); amyotrophic lateral sclerosis type 24 (1); amyotrophic lateral sclerosis type 25 (1); amyotrophic lateral sclerosis type 26 (2); amyotrophic lateral sclerosis-parkinsonism/dementia complex 1 (3); Juvenile Amyotrophic Lateral Sclerosis (1); Frontotemporal Dementia and/or Amyotrophic Lateral Sclerosis (11)
